# ATPase activity, coupled (GO:0042623)

Organism: Caenorhabditis elegans
Source: WormEnrichr library GO Molecular Function 2018
Set type: genes annotated to a Gene Ontology molecular function

Genes (47):
C10G11.8, chl-1, D2030.2, drh-3, eri-7, F11F1.1, F47G4.4, F47G4.5, F54D1.6, F56F11.4, figl-1, gtf-2H1, gtf-2H3, him-14, him-6, hsp-1, hsp-3, hsp-4, hsp-6, hsp-70, K07A3.3, laf-1, lonp-1, mei-1, mei-2,
msh-2, msh-5, msh-6, mup-2, R09E10.5, rad-51, rpt-1, rpt-2, rpt-3, rpt-4, rpt-5, rpt-6, smrc-1, snrp-200, spas-1, stc-1, T23G4.2, tnt-2, tnt-3, tnt-4, vps-4, Y54E2A.4
